Organism: Homo sapiens
Source: ChEA3, GTEx co-expression library
Content: the 300 genes whose expression follows the factor's most closely across GTEx samples

Co-expressed genes (300):
TPRXL IL1RN MAB21L4 S100A14 TTC22 FTLP10 PAX9 TMEM40 EVPLL S100A16 TMPRSS11BNL ZNF185 RIPK4 PITX1 TMEM184A CRYBG2 RHCG VSIG10L CYSRT1 BARX2 RNF223 EPHA1 EPIST RABGGTA TMPRSS11GP
PADI1 KRT13 CSTB TTLL12 TTC9 GNA15 SACK1A EPHA2 GID8 GRHL3 CSTA MPZL2 RHOV PRSS27 CNFN CAPN1 MUC21 ENDOU DSG1-AS1 TMPRSS11B NMU MAL LINC02178 EPS8L1 CLIC3
PPL PTK6 TGM1 RAET1L CALML3 FABP5 CYP4F29P CYP4F35P RAB25 PROM2 SACK1H DSC2 DSG3 IQANK1 SMAGP LINC00958 KRT4 SERPINB13 LINC02487 LY6D A2ML1 CRABP2 CRYBG1 RAET1E GIPC1
CIMAP2 AQP3 SOX15 TRIM16 ABTB3 CRNN CRCT1 SPRR3 TMEM79 ZDHHC13 MALL OTOP3 ECM1 TXNDC17 KRT78 RNF222 EDAR RHOD LYPD2 CAPN14 TGM3 TMPRSS11A GSTP1 LAD1 EVPL
TMPRSS4 TACSTD2 ERO1A N4BP3 PLEKHM1 ESPL1 DTX2 GPR78 MAL2 GOLGA2P7 SEMA4B RAB10 HES2 C6orf132 GBP6 USH1G PRSS22 NLRX1 FALEC ANXA1 HOXB1 PLD2 UGT1A7 ADH7 SPRR1A
FAM110C TMPRSS11E GJB2 KLK10 CLCA2 GRHL1 S100A2 NIBAN2 RBBP8NL PLEKHN1 NCCRP1 SPINK5 LPAR5 CCDC120 FUT6 KLK13 CDCP1 ZBTB7C EMP1 RCOR1 C15orf62 GRB7 SH3GL1 FAM135A FUT3
PRRG4 TMOD3 SULT2B1 MROH6 SCRIB TXN ZBTB5 C19orf33 TMPRSS11D DHRS1 ESRP2 IVL CD164L2 IL12A-AS1 PYM1 SFN ZNF431 MIR205HG SIRT7 OR7E91P MEAK7 GPR157 EPS8L2 DYNAP GPR87
ACOX3 TMPRSS11F SCEL ARK2N PRDM1 ZSWIM4 RAET1G SCEL-AS1 LYPD3 TP53AIP1 RARG CASTOR1 TPRG1 PKP3 FZD10 C1orf116 SPINT1 MARK2 SIM2 KRT15 LINC02538 EHF BICDL2 TICAM1 SSH3
VPS4B NUAK2 MAB21L3 PGM2 NAGK GDPD3 SYTL1 DUOXA1 PHACTR4 RAB38 NHERF1 DAPP1 ANKRD20A11P CCDC137 FBXW10B ARF6 SERPINB2 FGFBP1 KRT16P3 NECTIN1 SEMA3F PIGN ALS2CL LINC01269 GOLPH3L
FBXO46 GJB5 S100A8 RAP2B ALDH3B2 GRPEL2 BMAL2 RHBDL2 DGKA NFE2L2 SPINK7 SH2D3A GSDMC SPRR2A SRD5A1 SERPINB1 SPRR1B GLTP LINC02560 UPK3BL1 GJB6 SLURP1 KLK12 KLK11 CARD14
MPZL3 ZDHHC5 ZNF823 LINC00330 SDC1 RELCH ZNF212 OR7E14P THOC3 IGSF3 MGST2 RREB1 RNF225 KDF1 DBNL NAA20 COMTD1 ZNF562 TMEM134 FAM25A KMT5A REEP4 SAMD9 PPP4R1 PPP2R2A
MAPK13 CPNE3 SERPINB3 ZNRF1 KCTD5 EPGN LPAR6 ANAPC7 ESRP1 SOWAHC IL36A NECTIN4 USP6NL LINC02323 ARHGAP27 PRICKLE3 THSD4 EPHX3 MAST4 RCC2 CRB3 CDKN2B TMEM154 SMCO2 RGS12

Transcription factor: TBX6 (T-box transcription factor 6)
